Organism: Rattus norvegicus
Source: Alliance of Genome Resources disease annotations
Evidence codes: IEA electronic annotation

Associated genes (1):
- Clpb (ClpB family mitochondrial disaggregase): implicated via orthology, IEA based on CLPB (Hsa)

Disease: 3-methylglutaconic aciduria type 7a
A 3-methylglutaconic aciduria that is characterized primarily by increased levels of 3-methylglutaconic acid (3-MGA) associated with variable neurologic deficits and neutropenia and that has material basis in heterozygous dominant-negative mutation in the CLPB gene on chromosome 11q13.4.
Identifier: DOID:0081133
Synonyms: 3-methylglutaconic aciduria, type VIIA; 3-methylglutaconic aciduria type VIIA, autosomal dominant; MGCA7A
Parent terms: is a autosomal dominant disease; is a 3-methylglutaconic aciduria type 7
